Organism: Mus musculus
Source: TransmiR v3, ChIP-seq

Level 1: binding at a predicted promoter (3):
mmu-mir-6236, mmu-mir-484, mmu-mir-101c

Level 2: binding at a promoter supported by high-throughput data (4):
mmu-mir-3084-1, mmu-mir-5618, mmu-mir-7031, mmu-mir-7045

Transcription factor: Zfp410 (zinc finger protein 410)
